Organism: Mus musculus
Source: miEAA, GO Annotations indirect mature

microRNAs (23):
mmu-miR-1187, mmu-miR-297b-3p, mmu-miR-3062-5p, mmu-miR-466a-3p, mmu-miR-466a-5p, mmu-miR-466d-3p, mmu-miR-466d-5p, mmu-miR-466e-3p, mmu-miR-466e-5p, mmu-miR-466h-5p, mmu-miR-466i-5p, mmu-miR-466j, mmu-miR-466k, mmu-miR-466l-5p, mmu-miR-466m-5p, mmu-miR-466n-3p, mmu-miR-466n-5p, mmu-miR-466p-5p, mmu-miR-466q, mmu-miR-467g, mmu-miR-669f-3p, mmu-miR-669m-3p, mmu-miR-669m-5p

microRNA set: regulation of uterine smooth muscle contraction (GO:0070472)
